Gene list: MP_ABNORMAL_INSULIN_LIKE_GROWTH_FACTOR_I_LEVEL
Species: Mus musculus
Database: MSigDB 2026.2.Mm, Mammalian Phenotype Ontology
Description: anomaly in the concentration of a polypeptide hormone with growth-regulating, insulin-like, and mitogenic activities
Exact source: MP:0008831

Members (72):
- Hnf1a (HNF1 homeobox A)
- Cdo1 (cysteine dioxygenase 1, cytosolic)
- Gper1 (G protein-coupled estrogen receptor 1)
- Sgta (small glutamine-rich tetratricopeptide repeat (TPR)-containing, alpha)
- Pdia6 (protein disulfide isomerase associated 6)
- Pdyn (prodynorphin)
- Safb (scaffold attachment factor B)
- Mark2 (MAP/microtubule affinity regulating kinase 2)
- Ercc1 (excision repair cross-complementing rodent repair deficiency, complementation group 1)
- Thrb (thyroid hormone receptor beta)
- Suco (SUN domain containing ossification factor)
- Igf1 (insulin-like growth factor 1)
- Zmpste24 (zinc metallopeptidase, STE24)
- Pou1f1 (POU domain, class 1, transcription factor 1)
- Stat5b (signal transducer and activator of transcription 5B)
- Ptprs (protein tyrosine phosphatase receptor type S)
- Pik3r1 (phosphoinositide-3-kinase regulatory subunit 1)
- Ncoa3 (nuclear receptor coactivator 3)
- Wfs1 (wolframin ER transmembrane glycoprotein)
- Ggt1 (gamma-glutamyltransferase 1)
- Pmm2 (phosphomannomutase 2)
- Lcorl (ligand dependent nuclear receptor corepressor-like)
- Sirt6 (sirtuin 6)
- Pyy (peptide YY)
- Opa3 (optic atrophy 3)
- Trp53 (transformation related protein 53)
- Esr1 (estrogen receptor 1 (alpha))
- Col6a1 (collagen, type VI, alpha 1)
- Npy2r (neuropeptide Y receptor Y2)
- Slc39a14 (solute carrier family 39 (zinc transporter), member 14)
- Duox2 (dual oxidase 2)
- Il1r1 (interleukin 1 receptor, type I)
- Ghrhr (growth hormone releasing hormone receptor)
- St3gal4 (ST3 beta-galactoside alpha-2,3-sialyltransferase 4)
- Esr2 (estrogen receptor 2 (beta))
- Arid1b (AT-rich interaction domain 1B)
- Foxl2 (forkhead box L2)
- Galc (galactosylceramidase)
- Fto (FTO alpha-ketoglutarate dependent dioxygenase)
- Tmem263 (transmembrane protein 263)
- Abcg2 (ATP binding cassette subfamily G member 2 (Junior blood group))
- Ghr (growth hormone receptor)
- Rims2 (regulating synaptic membrane exocytosis 2)
- Fgf21 (fibroblast growth factor 21)
- Stat3 (signal transducer and activator of transcription 3)
- Gulo (gulonolactone (L-) oxidase)
- Tph2 (tryptophan hydroxylase 2)
- Il1b (interleukin 1 beta)
- Agpat1 (1-acylglycerol-3-phosphate O-acyltransferase 1)
- Spr (sepiapterin reductase)
- Itprid2 (ITPR interacting domain containing 2)
- Mbd5 (methyl-CpG binding domain protein 5)
- Ghsr (growth hormone secretagogue receptor)
- Npy6r (neuropeptide Y receptor Y6)
- Tut4 (terminal uridylyl transferase 4)
- Dhtkd1 (dehydrogenase E1 and transketolase domain containing 1)
- Htr2c (5-hydroxytryptamine (serotonin) receptor 2C)
- Lif (leukemia inhibitory factor)
- Lhx3 (LIM homeobox protein 3)
- Kdm3b (KDM3B lysine (K)-specific demethylase 3B)
- Pnpla7 (patatin-like phospholipase domain containing 7)
- Drd2 (dopamine receptor D2)
- Ghrh (growth hormone releasing hormone)
- Phf6 (PHD finger protein 6)
- Socs2 (suppressor of cytokine signaling 2)
- Mex3c (mex3 RNA binding family member C)
- Smpd3 (sphingomyelin phosphodiesterase 3, neutral)
- Slc38a3 (solute carrier family 38, member 3)
- Rasgrf1 (RAS protein-specific guanine nucleotide-releasing factor 1)
- Thra (thyroid hormone receptor alpha)
- Mtor (mechanistic target of rapamycin kinase)
- Slc13a1 (solute carrier family 13 (sodium/sulfate symporters), member 1)
